GO term: glial cell development
Species: Sus scrofa
Database: Gene Ontology annotations
Description: The process aimed at the progression of a glial cell over time, from initial commitment of the cell to a specific fate, to the fully functional differentiated cell.
Identifier: GO:0021782
Parent terms: is a cell development; part of glial cell differentiation
Child terms with annotated genes: astrocyte development (12); oligodendrocyte development (16); microglia development (2); Schwann cell development (15); establishment of glial blood-brain barrier (1); glial cell projection elongation (2)
Aspect: biological process
Evidence codes: IEA electronic annotation

Genes annotated directly (2):
- SOX4 (SRY-box transcription factor 4): involved in, IEA
- SOX11 (SRY-box transcription factor 11): involved in, IEA

Further genes annotated to more specific terms (45):
- A0A8W4FNH7
- ADGRG6 (adhesion G protein-coupled receptor G6)
- AGER (advanced glycosylation end-product specific receptor)
- APP (amyloid beta precursor protein)
- ARHGEF10 (Rho guanine nucleotide exchange factor 10)
- B4GALT5 (beta-1,4-galactosyltransferase 5)
- B4GALT6 (beta-1,4-galactosyltransferase 6)
- C1QA (complement C1q A chain)
- C5AR1 (complement C5a receptor 1)
- CLU (clusterin)
- CNTF (ciliary neurotrophic factor)
- CNTN1 (contactin 1)
- CNTNAP1 (contactin associated protein 1)
- CSPG5 (chondroitin sulfate proteoglycan 5)
- DLL1 (delta like canonical Notch ligand 1)
- EIF2B2 (eukaryotic translation initiation factor 2B subunit beta)
- EIF2B5 (eukaryotic translation initiation factor 2B subunit epsilon)
- ERBB2 (erb-b2 receptor tyrosine kinase 2)
- ERBB3 (erb-b2 receptor tyrosine kinase 3)
- FA2H (fatty acid 2-hydroxylase)
- GPM6B (glycoprotein M6B)
- IFNG (interferon gamma)
- LGI4 (leucine rich repeat LGI family member 4)
- MAG (myelin associated glycoprotein)
- MAP2K1 (mitogen-activated protein kinase kinase 1)
- MAPK3 (mitogen-activated protein kinase 3)
- MDK (midkine)
- MXRA8 (matrix remodeling associated 8)
- NDRG1 (N-myc downstream regulated 1)
- NRROS (negative regulator of reactive oxygen species)
- OLIG1 (oligodendrocyte transcription factor 1)
- PALS1 (protein associated with LIN7 1, MAGUK p55 family member)
- PI4KA (phosphatidylinositol 4-kinase alpha)
- PRX (periaxin)
- PSEN1 (presenilin 1)
- RAF1 (Raf-1 proto-oncogene, serine/threonine kinase)
- S100A9 (S100 calcium binding protein A9)
- SIRT2 (sirtuin 2)
- SOD1 (superoxide dismutase 1)
- SOX10 (SRY-box transcription factor 10)
- TENM4 (teneurin transmembrane protein 4)
- TGFB1 (transforming growth factor beta 1)
- TNFRSF1A (TNF receptor superfamily member 1A)
- TPPP (tubulin polymerization promoting protein)
- TREM2 (triggering receptor expressed on myeloid cells 2)
